# frontal suture morphogenesis (GO:0060364)

Organism: Rattus norvegicus
Source: miEAA, GO Annotations indirect mature

microRNAs (1):
- rno-miR-200a-3p
